# SALAGEN

Organism: Homo sapiens
Source: DGIdb

Targets (4):
- CYP3A4 (cytochrome P450 family 3 subfamily A member 4): DTC
- CYP2C19 (cytochrome P450 family 2 subfamily C member 19): DTC
- CYP2C9 (cytochrome P450 family 2 subfamily C member 9): DTC
- RGS4 (regulator of G protein signaling 4): DTC
